Gene set: Cells - EBV-transformed Lymphocytes Female 50-59
Species: Homo sapiens
Database: Enrichr library GTEx Tissues V8 2023
Set type: genes expressed above or below average in a tissue or tissue sample
Resource: https://gtexportal.org/home/

Up-regulated or higher (100):
AICDA, ANGPTL6, APOBEC3G, ATAD5, B3GNT2, BATF, BLNK, BTK, BTLA, CCL22, CCNI2, CCR7, CD226, CD40, CD48, CD70, CD79A, CD80, CD86, CENPM, CLEC17A, CLEC2D, CLNK, CPOX, EAF2,
EBI3, ETV3L, FAM111B, FCER2, FCRLA, FSBP, GCSAM, GNGT2, GPR15, GPR55, HELLS, HLA-DQA2, IFI44L, IFIH1, IKZF2, IKZF3, IL12RB2, IL21R, IL40, IRF4, IRF5, ITGB7, LGALS14, LTA, LY75,
MACC1, MCM2, MCOLN2, MX1, MYBL2, MYL12BP2, NFKBIE, NUP210, OAS2, OAS3, P2RY10, PAX5, PIF1, PIK3R6, PIM2, PMAIP1, POU2AF1, POU2F2, RAD54B, RUMY2, RUMY3, RUMY4, SEMA7A, SLAMF1, SLAMF7,
SPIB, SPN, STAP1, STAT1, TCL1A, TEC, TIFA, TLR10, TLR7, TMPRSS3, TMSB15B, TNF, TNFRSF13B, TNFRSF17, TNFRSF8, TNFSF9, TRAF1, TSPAN33, TTF2, USP18, VASH2, WDFY4, WNT10A, ZC3H12D, ZNF318
